# catechol-containing compound metabolic process

Organism: Mus musculus
Source: miEAA, miRPathDB GO Biological process mature

microRNAs (1):
- mmu-miR-3062-5p
